fibroblast activation
Macaca mulatta, Gene Ontology annotations

A change in the morphology or behavior of a fibroblast resulting from exposure to an activating factor such as a cellular or soluble ligand.

Identifier: GO:0072537
Parent terms: is a cell activation
Aspect: biological process
Evidence codes: IEA electronic annotation

Genes annotated directly: involved in, IEA (5):
- IL17A (interleukin 17A)
- IL17RA (interleukin 17 receptor A)
- RGCC (regulator of cell cycle)
- ULK3 (unc-51 like kinase 3)
- ZNF416 (zinc finger protein 416)
